dilated cardiomyopathy 1NN
Caenorhabditis elegans, Alliance of Genome Resources disease annotations

A dilated cardiomyopathy that has material basis in mutation in the RAF1 gene on chromosome 3p25.

Identifier: DOID:0110432
Synonyms: CMD1NN
Parent terms: is a autosomal dominant disease; is a dilated cardiomyopathy
Evidence codes: IEA electronic annotation

Associated genes (1):
- lin-45 (Raf homolog serine/threonine-protein kinase): implicated via orthology, IEA based on RAF1 (Hsa)
